Organism: Rattus norvegicus
Source: Rat Genome Database disease ontology annotations
Evidence codes: ISO sequence orthology

Genes annotated directly (1):
- Lmnb2 (lamin B2): ISO from OMIM; ISO from ClinVar PMID:25741868

Disease: progressive myoclonus epilepsy 9
A progressive myoclonus epilepsy characterized by childhood-onset severe myoclonic and tonic-clonic seizures and early-onset ataxia that has material basis in homozygous or compound heterozygous mutation in the LMNB2 gene on chromosome 19p13.3.
Identifier: DOID:0111450
Synonyms: EMP9; EPM9; PME type 9; progressive myoclonic epilepsy 9; progressive myoclonic epilepsy due to LMNB2 deficiency; progressive myoclonic epilepsy type 9
Parent terms: is a autosomal recessive disease; is a progressive myoclonus epilepsy
